# Protein-losing Enteropathy

Organism: Homo sapiens
Source: Enrichr library GeDiPNet 2023
Set type: genes associated with a disease
Resource: http://gedipnet.bicnirrh.res.in/

Genes (12):
ALG8, COG8, MPI, CD55, BMPR1A, PLVAP, PTEN, CCBE1, PIK3C2A, ADAMTS3, ANTXR2, DGAT1
